Organism: Mus musculus
Source: Enrichr library CellMarker 2024
Set type: marker genes of a cell type
Resource: http://bio-bigdata.hrbmu.edu.cn/CellMarker/

Genes (19):
Dmbt1 Reg3g Apoc3 Rps19 Apoa4 Zc3h12a Prap1 Slc5a1 Reg4 Crip1 Prxl2a Guca2b Tmem38b Rpl27a Rpsa Oat Mrps12 Ndrg1 Chgb

Gene set: Early Enterocyte Precursor Cell Intestinal Crypt Mouse
